Organism: Homo sapiens
Source: Harmonizome dataset DisGeNET Gene-Disease Associations
Set type: disease
Association: gene-disease associations curated from genetic association studies
Measurement: genetic association by data aggregation from genome-wide association and other genetic association studies

Genes (7):
- CCND1 (cyclin D1)
- CD163 (CD163 molecule)
- CDKN2A (cyclin dependent kinase inhibitor 2A)
- ENTPD5 (ectonucleoside triphosphate diphosphohydrolase 5)
- ETS1 (ETS proto-oncogene 1, transcription factor)
- FGF3 (fibroblast growth factor 3)
- MYC (MYC proto-oncogene, bHLH transcription factor)

Gene set: Dysplasia Of Larynx
Link: https://www.disgenet.org/browser/0/1/0/C0585955
